NAC016 (AT1G34180) (part 1 of 4)
Arabidopsis thaliana, AGRIS AtRegNet

DAP-seq targets, PMID 27203113 (10936):
AT3G28770, AT2G24310, AT3G19320, RHD2, AT2G25640, CRK34, AT5G61750, AT2G03920, DOT5, AT3G44765, ACR5, GLR1.3, AT5G47490, BLH1, AT3G12210, AT4G21300, CSLB03, AT4G27890, AT3G14480, ATBFRUCT1, ROPGEF3, ARO3, AT2G03565, AT5G37175, ACS9,
AT1G75710, AT5G56370, GLP9, AT5G25754, BCA4, alpha-ADR, AT5G22390, HO3, AT3G18310, AT5G15845, AT5G09876, RNEE/G, AT4G06526, AT5G14495, RHL41, ABCG16, AT2G26500, SHH1, AT2G34360, AT1G52540, AT5G36125, AT1G70120, AT1G57670, GRXS13, AT1G29290,
AT3G60770, HKL3, AT3G26250, PCME, AT5G47440, AT3G19508, CYP702A5, RH8, RALFL32, AT5G01720, AT4G11350, SVL5, AT2G05490, AT5G24940, PRX52, MKK8, KICP-02, GolS4, AT3G27327, AT4G31690, AT2G34238, AT3G05700, PUP19, AT2G40130, AT5G51590,
AT5G20260, AT3G43230, AT1G50100, AT5G64490, NFXL1, AT1G18530, GRXC2, AT5G27925, AT1G23590, SMG7, SIGF, NOI, RXW8, AT1G08440, AT2G01440, AT3G11310, AT4G33860, AGL86, AT4G27570, RAB7A, UGT75B1, AT3G22072, AT3G06170, AT5G23470, IQD12,
UGT71B1, AT1G77150, AT1G17255, AT1G65110, AT1G61620, AT4G39860, NIP1, AT1G11925, AT1G33709, AT2G15640, MRN1, AT2G33845, MVD1, DIC2, AT1G17744, APD4, AT5G29020, AT3G62890, XT2, CBL6, AT5G25305, AT5G47360, ARGAH1, AT4G17520, AT3G47080,
AT2G18750, AT3G42886, CYP705A23, AT2G25040, AT1G71280, AT2G38500, PAL3, AT5G67170, REV3, AT1G33970, AT1G28306, AT3G01310, RCA, AT1G60990, AT3G45710, AT1G65907, AT5G56452, AT3G55020, AT3G01890, AT2G19893, ANN5, ESP4, AT4G31960, GPAT6, HB-3,
AT3G61390, FIS2, CSLB02, AT1G52330, AT4G33970, ZFP3, AT1G79130, AT1G19650, AT4G31650, AT4G00236, AT5G28570, HVA22G, AT5G12900, AT5G18910, AT1G30720, PEX10, AT3G02450, AT1G63480, AGL99, TPR14, PIT1, TBL3, AT5G15260, AT4G18520, AT3G17770,
ARP8, AT1G30790, AT1G73440, AT2G40925, AT2G24300, AT4G26580, AT2G16510, AT5G57610, AT5G16200, HA2, AT1G02590, EDA31, ACS4, AT3G13130, AT3G19274, CZF1, AFP3, RFC1, AT3G46910, CHAT, AT3G52690, AT4G39360, AT3G21470, AT1G43040, AT3G12130,
SYP112, AT1G52630, AT1G72880, SUC2, AT5G41690, AT3G48460, NF-YB2, CYCP4;3, AT5G02990, NSH4, KCO2, AT1G28280, AT1G04350, SUC6, BRL1, FMO1, TOC64-V, HAC4, ATKDSA2, AT3G13980, SKIP4, AT5G18490, U1A, AT5G62576, AT1G55290,
ERL1, AT2G45126, AT2G16190, FH4, AT2G30060, AT1G53690, AT1G62630, NAC012, AT3G18180, AT1G70820, MSRB5, BEH1, MSRA5, MYB33, AT3G59450, MIR169h, SUA, AT3G44717, DET2, LSH2, AT1G58170, AT3G48450, AT1G74010, AT3G50755, AT1G47350,
AT4G14380, AT5G22080, AT1G26680, HVA22E, AT3G22540, AT5G31122, FAR8, PTR4, AT5G16660, GSTU6, AT1G48960, PIFI, NAC076, AT1G19880, ATG6, SUC1, RHON1, AT1G19260, GAE6, AT2G43590, AT1G10385, AT2G18330, OFP7, AT3G24690, AT1G68735,
ABCG42, EXPA8, AT3G04170, AT5G59395, AT1G12590, ABCG23, RKD4, AT4G38370, sks10, PIP2;5, AT5G20700, AT5G63820, AT3G06590, AT5G21950, ACR3, AT5G12420, CBL1, EMB2423, AT3G06640, FLA13, AT5G06010, AT5G06930, MPK9, AT5G03640, AT1G71210,
AT2G27430, AMT1;1, AT1G61740, AT3G24240, AT2G38260, AT1G26640, AT2G40230, AT3G16350, AT3G14100, AT1G48830, AT5G03980, AT5G42930, FTSH1, CLE10, SEC6, AT1G22350, AT3G56880, AT1G43725, AT5G02350, AT4G14230, AT2G30690, AT4G22030, ELC-Like, AT5G01110, AT2G25015,
AT1G09932, AT2G05910, AT4G31440, MLO6, LBD16, IAR1, CIPK23, AT1G49470, SULTR3;4, EMB3012, AT5G16590, AT4G31350, ARI16, LBD14, AT5G25850, G3Pp1, AT1G28030, ACBP2, AT5G43535, AT4G28450, AT1G48090, AT1G30130, XT1, AT2G34380, PERK9,
AT5G13770, PYRB, AT5G65900, AT5G42505, AT2G28130, AT2G29060, NAC086, AT3G21330, TLP5, Tudor2, GFA2, AT1G50020, AT4G22650, AT1G52470, SCRL2, AT5G63550, CYP98A8, PCAP1, AT1G13370, AT1G49900, AT1G31540, AT2G18140, AT5G52880, AT3G26612, MYB9,
AT5G23027, AT2G39630, AT3G49115, AT2G46420, EDF3, AT2G39750, PSAG, AT5G36297, AT3G15350, AT4G17565, MC5, AT4G31640, AT5G27345, AT5G49260, STE14A, AT5G17130, AT3G50120, AT2G31580, CYP71A15, AT2G20280, AT1G62190, IAGLU, AT1G20970, AT5G03377, AT1G62870,
AT2G04300, TRM13, CNGC15, AT3G60590, VND7, AT5G27920, STP6, AT3G54100, AT3G12585, MKK5, AT5G18850, AT1G18410, AT1G51350, AT1G33430, AT2G46495, AT2G23149, HA1, AT5G29058, UGT71C3, LARP1a, AT5G16470, AT1G51650, AT5G38900, AT1G53050, AT2G03970,
MYB31, AT1G12150, CINV2, DMT2, AT5G15390, AT5G43040, AT3G15960, AT5G31355, MES17, AT1G31530, AT4G29970, AT4G28890, AT3G16415, AT2G41840, PIP1B, RABA1g, AT5G67540, AT1G21810, AT2G15815, AT1G30910, AT1G14270, LOX4, AT1G70750, AT3G44274, AT1G76530,
ELIP1, AT2G03580, AT1G05540, AT5G06610, AT5G20430, AT1G52450, MRLK, ZAT6, AT1G56540, PHB3, AT3G21010, AT1G32690, PIRL5, SOS3, AT1G78265, AT4G25070, AT1G66460, CPC, AT1G04890, AT4G04440, AT1G67480, NRS/ER, AT5G63900, RACK1C_AT, AT1G73655,
AT5G50130, AT1G33320, AT3G51400, AT5G42232, AT3G23190, XTH13, AT5G28605, VEL1, AT5G07800, AT2G21850, scpl6, MYB55, AT1G33250, UGT71C2, EML2, AT1G78820, AT3G08943, BBX30, MEE20, GOX1, AT1G75150, AT1G58643, AT3G01360, AT1G19715, MAN2,
AT4G21366, AT3G49832, GLN1;5, AT4G10520, AT2G25482, AT3G24210, AT3G26510, AT2G31820, AT1G08760, SEH, AT2G14200, CTF2B, AT4G06510, AT1G23410, AT1G51910, GLR2.9, AT1G17930, AT3G26730, UMAMIT41, ARI4, AT2G17670, PAD1, CYP96A14P, AT3G42711, AT1G56415,
AT2G36835, RUXF, PSD3, AT5G03990, AT2G24617, BAK1, AT5G18407, AT5G28996, AT3G49210, AT1G15190, AT1G20790, AT3G21320, AT3G44830, AT4G32760, EP1, AT3G24030, BGAL10, AGP15, AT1G68850, TEL1, AT1G34330, UGT71C4, AT2G16750, EGL3, AT1G11300,
AT5G05420, CHX27, AT3G10130, MOB1-like, AT1G20670, AT5G41290, AT3G61400, AT2G41445, AT3G52510, AT5G27970, FUT4, AT5G47030, CKX7, AT1G14315, AT2G41380, PIL1, AT4G33900, AT2G03958, EMB1290, AT1G58090, HRD, LCR56, BAM5, AT1G64385, GH9B12,
ACA7, AT2G04010, AT1G61330, AT4G26470, AT1G47610, AT5G54520, AT4G34320, AT1G09920, AT2G04063, AT2G06860, AT1G70040, AT1G24560, AT5G62820, VCL1, EIF3C, AT5G40470, TET14, AT3G28200, RBP31, AT1G67856, PIP5K6, AT1G32250, YSL1, AT2G06875, AT1G20570,
CA2, NBP35, CAX4, AT4G06481, RR19, AT4G31810, AT4G24310, CRTISO, AT5G38570, PBF1, AT4G29930, AT5G54930, AT3G14360, ACYB-2, AT2G05430, CYP79C2, AT4G33600, AT2G40070, AT5G37160, AT1G33835, CYP71B36, PRN, AIB, AT5G52415, AT2G23680,
RALF1, AT5G23110, KAC1, AT3G07910, AT5G46500, AT1G31510, UCC3, DiT1, STO, ABCG18, ABCG28, UF3GT, HSFA6A, RBOHD, AT1G21050, AT4G36170, UGT74F2, AT3G50290, AT3G01130, AT5G53380, AT3G54450, AT3G29572, AT5G15140, AT1G48510, AT1G34490,
AT5G38240, DRP4B, HUB2, AT3G58140, AT5G28310, AT2G25520, AT2G19270, GXMT1, CHX20, AT5G51440, AT1G09190, AT5G37400, MIR172b, AT4G15990, APK2B, AT4G28740, AT5G61050, AT4G39020, AT3G50590, AT3G07070, AT1G65010, SFH12, AT4G10430, DCF, AT5G45715,
EMB976, mtHsc70-1, TPR4, AT3G10320, AT1G14070, AT3G51570, AT1G80320, AT1G15670, MBF1C, AT1G61575, AT3G61111, PGSIP1, DEG12, CEP1, AT5G09560, ACS8, AT3G57710, ASL9, AT1G09110, AT5G23400, AT1G42490, SAUR27, AT5G08695, CLPB2, AT3G41761,
OPT8, AT5G26114, MIPS2, AT1G58248, AT2G21195, AT1G31380, AT2G16760, SPP1, RGLG4, AT3G07230, AT1G11500, AT4G01935, AT5G07730, AT4G02030, LHT2, AFR, AT1G15790, AT5G11242, AT1G51890, AT1G61095, KAT3, AT1G50330, AOP3, AT5G48320, AT2G33170,
AT5G55893, AT3G55180, AT1G71980, AT5G36275, GLX2-4, AT1G36936, AT1G48750, SYP72, AT4G15000, SK13, AT4G18425, GATA16, AT5G62865, FRO1, AT4G07896, AT5G49700, AT2G05441, PP2-B11, IAA32, AT5G26300, AT4G30760, GIS, MSP2, SCPL32, AT2G23870,
AT3G04150, AT4G38340, AGK2, AT2G33051, AT5G45660, AT3G08870, BZIP60, AT1G49750, AT4G30350, AT5G40150, AT3G05320, UMAMIT11, AT2G45700, AT1G51230, OFP11, AGL83, AT1G61710, TPS03, AT1G34110, AT3G24780, RIP4, SCPL27, MDHAR, AT1G33925, AAO2,
AT1G66000, AT2G11405, UGT75B2, TBP1, AT1G72460, AT5G50450, AT4G13505, AT1G69030, AT2G01790, AT5G05350, LETM1, LAC3, AT5G14210, PUB22, AT1G14180, CYP72A9, AT2G36854, AT1G27040, AT4G16680, AT1G47885, AT4G28800, AT1G47271, AT3G58960, AT2G28270, AT3G16210,
DVL21, AT1G20130, LCR19, AT4G12940, SUS3, FTM1, ERD3, ACS11, NHL25, AT4G13265, AT4G32785, LOG4, AT3G57965, AT1G35333, AT4G05170, AT3G48790, PP2CA, AT1G30350, POK, MIR824, AT2G48030, CYP71B31, DEG1, AT2G42270, TRM28,
ABCC12, AT5G49138, AT5G05250, AT5G49060, TIFY10B, AT2G01610, AT3G25550, AT3G41979, AT3G45430, AT2G41705, AT5G14130, AT1G09645, AT5G22400, AT5G25752, ELP1, AT3G52155, AT3G22410, CB5-C, AT5G20060, RD21B, AT2G21210, AT1G22290, RTL2, MIR863, TEL2,
AT3G05130, PUM9, AT2G15325, MPK5, AT5G56040, AT3G61755, HWI1, AT2G36690, MYB94, AT3G46280, AT4G06750, AT1G09812, AT5G51840, GRP19, AT1G80020, IOS1, PIP5K1, MAC5C, AT5G44760, AT3G44100, AT5G57370, AGL53, sks9, AT4G34419, AT4G01230,
AT3G30705, AT4G22980, AT2G19680, AT1G55340, AT1G70200, RPS11-BETA, MAPKKK16, AT2G42750, AT2G10790, LCR31, AT5G38500, AT3G46720, AT2G46140, SIEL, AT1G79915, AT3G45460, IKU2, AT3G29779, AT1G01630, RER1, KCS4, AT5G15480, AT2G32500, OCT5, AT4G14390,
NET4B, SKIP16, PLP6, AT1G61600, FRA8, GATA23, AT4G18570, UTR2, CuAO1, SIR, AT1G43835, CYT1, AT5G61510, AT5G53592, CER9, AT5G45320, AT3G21120, FRO2, KCS6, PDF1.2, SPL12, MGP4, GLB1, UXS1, AT4G36500,
AT5G53700, AT4G05230, AT2G36650, AT1G32920, AT3G02500, AT3G62810, TCX2, FH19, AT3G14120, AtPOT1b, UBC5, HAI1, AT1G50130, AT1G10880, AT3G14040, DOF2, AT4G08264, AT3G29255, AT1G21350, AT5G11400, NAC103, AT5G47050, AT4G08555, EMB93, BGLU16,
LECRKA4.1, MKK2, AT1G29580, MIZ1, AT5G56770, AT3G11350, AT1G73860, AT5G61560, AT3G47210, AT1G64850, BLH4, AT1G56423, AT5G03920, HAC2, SPPA, CLE4, AT5G23989, AT3G19620, AT4G05160, AT1G47880, AT4G26130, PKS4, AT5G17350, AT5G48530, AT2G22426,
PRP2, AT5G37930, AT3G17410, IRX1, MBD13, 5PTASE13, AT5G22100, AT1G59860, AT5G13810, AT5G58740, AT5G16520, AT1G28240, AT1G33020, SNX2a, AT1G27595, AT3G50376, AT4G36230, AT2G13274, AT3G09960, AT1G49260, AT3G04220, AT4G39404, AT4G11845, AT2G29070, AGL33,
BGLU1, AT1G78930, AT5G17970, AT2G27580, AT3G31023, AT3G46050, AT5G14105, AT2G46940, AT1G25400, ARI7, AT5G22440, AT3G50940, AT3G53840, AT5G61970, RR20, AT5G41620, AT5G07650, HAT2, AT4G23882, AT1G34570, SIS3, SDG29, MYB72, AT5G46890, AT1G52710,
AT5G19210, AT5G24320, AT1G50770, AT3G24465, AT5G57040, SUE4, AT4G06548, AT4G06636, MAP65-9, AT5G46160, AT2G18917, AT5G24790, AT4G11400, RHS18, AT1G38065, AT4G05494, AT2G26030, RPSAb, AT3G29560, AT4G37690, SIP1, AT1G52210, ASL15, AT1G25240, CML30,
RALFL6, AT3G28940, MYB98, AT2G38300, AT5G26260, FKBP53, AT1G77500, AT4G11670, AT2G41970, AT3G07273, iqd17, AT5G44040, AT1G64035, VEL2, EIF4B2, AT1G22200, LBD37, AT2G47895, AT5G43450, AT5G02530, ZTL, AT3G18670, AT3G28170, AT4G15810, AT5G37860,
TBL45, LBD38, AT5G07260, AT5G59170, AT2G42980, AT1G14688, AT5G16960, AT3G14710, AT2G19200, AT1G12244, LOX3, AT2G16380, AT1G58220, AT1G22610, AT4G31000, AT4G10500, AT2G07420, SLO1, AT1G10417, AT2G11240, AT5G51830, OSB3, QWRF6, AT3G14800, AT1G78850,
AT4G10680, AT2G39975, AT2G17590, AT5G40720, AT3G18120, AT1G24640, AT4G07516, AT5G02340, AT3G28780, AT3G21040, AT4G20200, AT1G11850, ATB' ALPHA, AT1G14200, AT1G02110, AT4G15545, AT5G04350, NCED3, RABG1, AT5G57181, AT2G20298, NAC050, AT3G26820, AT3G07570, AT3G23370,
MOS4, AT5G08660, GDU5, UCC2, CIPK13, AT1G74770, AT1G49330, AT1G24256, HDA6, AT4G27052, ROD1, AT5G60520, AT1G31450, AT5G11990, AT4G02820, AT3G44180, QWRF4, AT1G54200, GLDP1, RPT2, ACLB-2, MYB76, AT3G43710, ARG1, AT5G23955,
XTH32, AT5G27870, AT1G55840, SRO2, PRA1.G2, AT1G03103, AT2G38905, AT1G18415, LPD1, AT5G06260, AT5G08060, AT3G07760, AT1G63600, AT1G29560, RALF23, AT4G26350, AT4G38552, FAC1, AT2G30300, RAP2.1, AT3G44267, AT4G31470, AT5G17650, SSP, AT3G25014,
AT4G22066, PAC, MBD12, AT1G10050, AT1G67590, SS3, AT5G18160, AT2G17680, AT2G36700, TLP4, ANT, AT2G36053, AT4G05460, CHR23, AT3G56740, AT2G23200, AT2G23142, AT1G70970, AT4G11930, HDA2, AT3G22104, AT3G30582, AT1G55830, AT2G36770, AT5G42860,
AT1G65486, AT5G17410, AT5G35960, AT2G32470, AT3G54290, AT1G20540, AT5G27043, AT5G46510, AT2G04580, BGAL14, AT4G33810, AT5G06520, UGT76E2, AT2G26750, AT5G62950, AT4G37240, ORP4A, ELF7, PSBO1, AT3G25573, AT2G45040, AT1G30845, AT3G13227, AT3G14260, BGLU15,
AT2G17036, AT3G45930, FBA1, CYP704A1, AT2G24360, AT1G77550, AT1G42655, AT1G11740, SPL1, AT1G06020, AT2G18070, AT3G17110, AT1G67855, CYP71B13, AT3G56280, AT1G62935, AT1G51580, BR6OX1, DMP7, AT3G55960, AT1G01930, AT3G04660, ML4, EXO70H5, AT5G66650,
AT1G14330, AT1G55450, AT5G51680, U2.6, AT5G61830, ENODL1, AT3G60965, AT2G06560, AT3G09340, CYP97B3, AT5G04910, PRA1.B4, COW1, BDG1, IDA, RL5, AT4G08360, SUS6, MYA1, AT1G53620, AT3G45840, AT4G32060, AT5G01480, AT1G26911, SON1,
AT1G35220, AT1G20520, RNR2A, AT3G11415, AT4G36460, AT1G01225, WOX4, AT3G12930, AT5G49350, AT5G52530, LCR32, MYB70, AGO9, AT4G19910, WOX10, AT4G28460, AT1G11690, AT2G28140, AT5G23920, AT2G20380, AT5G43660, CHX9, AT1G66090, AT1G07580, NUP1,
HB34, ARLA1B, AT3G43910, AT3G04890, EOL2, AT2G37370, PUP15, AT5G47980, AGF1, CYP78A7, AT2G37820, BXL2, PP2AA2, ARP6, MYB7, AT4G32560, AT2G41473, HA6, AT2G31740, AT4G31805, PDF1.4, SCPL51, AT5G59670, AT5G46460, PMSR4,
AT2G41910, AT3G17845, TCH2, AT3G15490, AT4G02530, AT2G14510, AT1G20240, PFA-DSP2, AT1G08910, AT1G52430, SK42, AT1G53930, AT2G26865, AT3G15130, MLO13, AT4G01535, APS4, PUP4, GPAT7, AT3G58400, AT4G04120, AT3G27095, AT3G02840, AT4G29030, AT1G21000,
AT1G74680, Phox1, CCP3, AT1G44191, emb1417, AT1G74800, CCR3, AT3G10770, AT3G44091, AT1G08040, FMO GS-OX1, AT1G48698, CYCD7;1, AT2G34580, BGL2, AT1G37012, THA1, AT1G51670, AT1G28580, AT1G78010, AT5G38350, HCD1, GLN1;4, AGL48, AT4G39560,
AT5G17600, AT3G03880, MIRO2, AT3G22440, COL3, GOX3, AT5G65320, AT3G53190, AT1G47300, AT1G05577, AT2G39320, MC8, KNAT4, AT5G35416, AT3G18950, AT3G06210, SS4, AT5G01881, AT4G31320, AT4G00920, AT5G40190, SEC15A, AT1G57690, MYB305, RMR1,
ARF9, sks3, AT5G37140, AT5G51530, AT1G78230, PAB1, AT5G01890, ARI5, HIS1-3, FMO GS-OX4, NRT2.5, AT4G24973, AT3G32040, AT1G67120, AT5G03858, AT4G24130, AT3G25182, AT2G10310, AT1G33710, ANAC026, AT2G32380, KNAT7, AT5G48130, AT5G41740, TAG1,
FACE2, AT5G35140, AT3G57620, AAE14, AT3G13950, AT3G51980, AT1G09935, DAR3, AT1G68980, AT5G27220, AT1G72800, MGT10, IP5PII, AT3G57890, AT5G02210, AT3G53040, NAC094, AT1G59722, AT1G56500, AT2G17300, AT4G07583, NDP1, AT3G08600, AT1G28000, HVA22B,
AT5G37970, AT1G77480, AT5G05480, PDLP2, AT4G16670, AT4G04090, YAB2, AT2G37800, PME61, CYP716A1, MUM2, FKBP13, AT5G54990, AT5G24879, AGP18, AT1G23640, AT1G30680, AT2G23060, LAS1, AT1G18810, AT3G14067, AT1G55760, AT5G49301, AT5G54480, AT1G65483,
AT2G03200, AT4G05583, AT2G35585, PDIL5-1, SMP1, AT2G14690, AT3G01850, MYB49, AT4G10060, AT1G06148, AT4G17210, AT5G46270, AT2G36430, AT5G44590, AT3G24216, SCRL17, AT4G35030, AT5G24370, AT1G65875, AT4G22810, CYP82C2, NAC077, AT1G30170, AT2G37070, AT1G20760,
AT5G49920, AT5G54661, ATVPS33, AT5G58000, HB30, AT5G50890, AT1G31390, AT4G10720, VAL3, SIGC, ATA1, AT1G26390, EXO70H4, AT2G17580, AT4G23340, AT4G10370, MIR173, AT3G49305, HAOX1, GPAT4, AT5G54910, AT1G20180, AT4G38060, AT4G32190, AT1G35770,
AT3G46690, AT1G17495, AT1G59920, AT5G41280, KAS III, AT5G15280, CYP707A3, CBL2, CYCD1;1, DIR6, RPB5C, CYP735A2, AT1G22910, Iqd4, AT2G23330, AT5G38520, AT5G26710, AT2G27700, AT1G27990, AT5G37760, AT2G41225, ATSTE24, UGE2, AT4G37420, AT1G75170,
OBP4, AT5G52901, ATL1F, AT2G43140, AT3G18535, AT3G42800, AT5G66455, LPR1, AT3G61260, MBP2, CLE9, AT4G29310, AT1G31220, AT1G52347, AT2G28280, SGR2, AT5G26990, cPT9, AT4G23510, AT1G01440, AT1G12080, HAT3, LEA14, AT5G53940, BT1,
AT1G46048, PA2, AT3G55920, NAMT1, AT2G41415, AT1G56210, AT1G32890, AT5G37430, RTFL16, AT3G57310, AT4G13590, AT5G49580, AT2G28590, AT5G13140, DPL1, AT1G64820, MTHFR1, GLP4, AT5G43455, AT1G64010, ESP, INDH, AT3G30805, AT3G58020, NFS1,
AT5G16350, AT2G14500, AT2G44930, AT5G46090, YSL2, GAD3, AT2G31860, CPK18, AT3G30212, AT5G61412, AT5G21910, FU, BHLH100, PERK5, AT5G37445, AT1G61850, NET3C, UGT84A4, CID13, AT2G40420, AT1G43570, AT5G52680, AT1G72700, AT1G76280, G3Pp3,
AT5G09760, AT5G14710, AT1G24530, AT3G58250, AT1G79390, AT1G64710, PUB15, SYTB, AT4G05040, AT3G60580, AT1G35115, BBX26, AT2G45590, AT5G57000, KCS1, AT2G47550, AT5G26330, EXO70A3, AT5G64790, IMPL1, AT2G23880, TBL41, GSTU25, GRF8, CYP76C8P,
AT5G39060, MIR861, HIPP22, SRF2, SHH2, SULTR3;2, CAS1, SBT4.12, AT5G24430, AT3G17070, NRT1.8, AT1G11915, AT1G19470, LD, AT3G49280, AGC2-1, AT3G45230, AT1G14390, AT4G33700, AT2G03460, AT1G73850, AT4G00315, AT1G01130, AT3G55310, AT5G04670,
AT1G22410, AT3G33163, AT3G22010, AT4G06496, AT1G74870, CYP86A4, AT2G30780, AT4G00530, AT5G67460, CYP82C4, MTR4, AT1G16740, AT5G31412, AT5G56880, MT2B, AT1G47310, SERAT2;1, AT4G19720, AT3G25600, AT5G49690, AT1G27170, AT4G31130, AT1G53030, AT4G22190, AT3G24710,
BIP3, AT5G18840, CSLD4, SGR9, NS1, AT3G45525, AT5G53840, AT5G46530, APY1, AT4G09870, WAK3, AT5G66890, CYP76C6, AT3G17265, AT3G62840, AT3G21945, sks13, AT3G57460, AT4G05495, MEE8, AT2G02720, AT5G02170, ARO1, SBPASE, AT3G58390,
SAR3, CYP81D4, AT4G28420, GSL09, AT1G31780, AT2G35945, ADF9, AT3G29783, UPI, AT2G26680, AT1G02990, AT5G55055, BOR5, AT2G39260, AT2G39790, AT4G16095, AT5G50030, AT1G43270, AT1G80940, SOS2, AT3G55810, AT2G16520, AT3G24860, AT4G11730, AT3G03826,
AT3G21310, AT4G12180, AT1G13050, AT5G24010, AT5G39030, SRO3, AT1G44608, AT5G18460, AT1G52680, AT1G11482, AT4G33666, AT3G53100, AT4G19370, AT1G52315, AT1G09870, AT3G22800, CDPK6, AT1G75260, SNX1, MUB4, AILP1, AT5G62420, AT5G60700, AT1G23450, SERK1,
AT1G33440, CSLD6, AT1G43775, AT2G01870, LOS2, AT5G15700, AT1G32780, AT2G37910, CYP86C2, FDM3, AT5G07030, AT5G47150, AT1G14500, RHM1, AT3G03790, AT2G16080, AT3G60961, AT1G30050, ANAC087, MOP10, CYP711A1, CAC1, ACO2, AT1G66540, AT2G03790,
GXM3, AT2G46493, AT2G43210, RLP43, EPR1, AT1G50410, QUL1, PERK4, ORP2B, AT3G12850, MBD8, AT4G14226, AT3G02650, LBD20, NdhM, AT3G54360, AT3G31068, AT1G79080, AT4G15150, AT4G19740, AT4G24160, AT1G04171, TET16, AT5G45200, AT3G01190,
AT5G26582, QPT, AT2G15740, SPA4, HO4, AT5G49420, AT4G02420, AT2G23755, HSP90.1, AT5G42470, AT3G13800, AT5G42490, AT1G52300, AT3G19410, AT4G18110, AT5G65990, CHL, FAD3, MAKR1, AT2G42220, AT3G44970, AT1G62320, ACOS5, AT1G72760, AT2G05060,
AT2G28540, AT3G29760, AT5G51470, CHLM, AT1G36360, NADK3, AT1G59550, AT3G56130, AT4G24140, NANA, AT1G56190, AT3G43320, AT3G45950, AT2G29360, ABCB6, AT2G31810, DREB26, AT2G42480, AT3G03580, ERD7, CYP76C4, AT5G49430, BIK1, TOC120, AT5G49525,
AT3G15220, KCS8, AT5G36960, AT5G59110, AT5G26731, AT1G69730, AT4G29050, AT3G53400, scpl28, AT2G29010, RPL34, CYP710A1, AT4G35080, AT1G10530, AT5G28497, AT5G01740, AT5G46600, AT4G14145, AT2G04080, AT1G01260, AT4G00870, HDK, NAC065, AT4G36590, AT3G55840,
AT1G60080, AT3G11580, AT2G17010, SIB2, PTAC2, AT2G14800, AT5G04347, ADS1, RALFL16, GA2OX6, AT5G59770, AT2G46170, AT1G66760, CLC-A, UNE5, AT1G13920, VHA-A2, AT1G23530, AT3G57950, PHOT1, AT1G06340, RLP13, AT4G27585, CRK27, UGT73C7,
SPT, AT3G07320, emb2734, AT2G47090, AT3G53960, VPS9B, AT5G21105, CYP705A24, AT2G39851, AT4G16190, AT1G64910, GGP3, MYB90, CYP86B1, PLP3b, AT4G16447, AT1G54310, AT5G35370, AT4G24780, AT3G45330, AT1G78730, AT1G50210, AT5G67340, AT3G22340, AT5G59680,
UGT84B2, AT5G15670, AT5G27900, AT4G14730, AT4G33170, AT3G54802, AT5G28931, ZW2, DG1, AT5G24450, AT3G23350, IQD24, AT1G68940, UBQ1, AT1G10160, AT5G54145, AT5G12980, AT1G48953, AT3G10680, AT2G34670, AT1G70780, AT3G46080, AT5G55350, NUC-L2, AT1G60750,
AT1G80150, AT5G28935, TPK2, AT1G17340, AT5G05300, AT3G03240, CYP96A7, AT5G37650, TTG1, scpl10, AT2G41945, AT5G46060, AT2G30560, AT3G02290, AT5G44416, AT5G01280, ABCI18, AT5G58412, AT4G03420, AT3G58260, AtMT4a, CAD1, AT5G28620, bHLH11, MIR164a,
AT2G28090, HSFA9, AT1G64490, AT3G49150, AT5G15110, AT5G05880, AT3G42927, AT2G36916, AT3G19010, AT1G50390, AT3G61028, PHYE, AT4G33180, AT1G65342, SQD2, PGA4, SRG1, AT1G75460, AT4G34630, LCR38, GR1, AT5G67385, AT3G50350, CASP2, AT2G43120,
ATL4H, RST1, AT2G22620, AT5G40070, AT5G35460, AT1G72960, AT2G02900, AT1G20875, BRU6, AT1G28660, PDCB4, AT1G17940, AT2G45610, AT5G42510, AT4G38690, AT5G45840, DELTA-OAT, HSBP, AT4G16490, AT1G10300, CHX25, SCPL9, PIP5K2, NP1, YKT61,
AT1G49110, AT2G23673, AT1G75960, AT1G80970, AT4G26830, HSFA2, MAF1, AT5G03668, TT10, AT4G31830, AT5G64450, EDA24, AT2G43620, PRK5, SQE6, AT2G25409, AT4G29560, AT5G34865, AT4G04980, AT1G12855, AT5G52780, ERL2, PLC1, BCAT7, PAB8,
MSRB7, AT4G11745, AT1G62310, AT2G32820, BGLU33, AT1G49690, AT1G56150, AT5G10630, AT2G35430, AT1G33415, AT4G16855, AT2G05600, AT3G51220, TPR13, LDL1, ABCG2, AT1G03670, AT2G26450, AT2G41810, AT4G39675, GCD1, AT5G01750, AT4G11300, AT1G66235, AT4G15953,
MCD1, AT3G11490, AT3G05950, AT4G31620, AT5G43590, XND1, CNGC8, AT1G10020, GOX2, SNG1, AT1G69790, DREB2B, GDPD2, AT4G13245, AT4G40020, SRF5, AT3G60290, AT5G47530, AT3G60760, AT1G35465, AT3G54680, AT2G21350, AT4G38825, BKI1, AT1G19230,
AT4G17920, AT1G09820, AT2G33205, WRNEXO, ATCHX1, AT5G14980, NAC1, SKL1, CLE26, AT5G19170, AT1G19160, AT5G57580, AT3G47110, AT5G53742, WRKY29, AT3G07830, AT1G76892, ATG8H, ATL43, RNL, AT4G33370, DCAF1, AT2G34340, DFL1, AT1G59880,
AT3G36659, AT1G13520, AT2G01667, CYCB3;1, AT1G19390, AT2G28507, AT1G27660, HSD5, AT1G11040, AT1G32700, AT3G14250, PUP6, AT2G38380, AT3G07250, AT4G35070, NPGR1, AT5G15560, AT4G33390, AT1G50220, AT1G57565, PLDALPHA1, NAP7, AT1G30940, PDX1.2, ABCG17,
AT5G19190, NAKR2, AT5G35640, RK3, AT1G12870, TBL25, AT5G19860, GSTU27, MYB48, AT4G25330, AT1G06330, AT1G08790, AT4G16745, AT5G19030, AT5G61540, AT4G08599, AT4G36770, AT5G42680, AT5G06570, AT5G63930, AT5G49860, AT1G52343, AT1G02650, AT5G50780, RDR1,
GDI1, AT5G27010, AT1G21520, ABCB5, AT3G02590, MYB92, EXPA16, AT3G07890, AT2G41790, AT4G25433, AT1G70390, ERF12, AT1G03070, AT1G61665, SEC1A, AAP3, AT5G25010, AT5G53440, AT1G64020, AT3G01311, CYP93D1, AT1G08610, AT1G43895, AT5G24100, IDD14,
AT4G31430, AT1G61540, BAT1, AT4G29630, AT3G42313, AT1G42400, AT1G54890, AT3G31950, GAI, AT1G01180, AT5G04267, AT4G13680, IWS1, NIT3, AT1G09220, GATL10, AT1G26100, AT1G22600, CYP714A2, CR88, EXT4, AT2G35120, AT5G06470, ATPXG2, AT2G36571,
HB25, AT3G24093, ATL2, HA7, EDA12, ARR15, AT1G65190, AT5G54400, PGM, AT4G39830, AT2G33200, CRF6, AT3G02125, AT4G25550, AT3G60790, SULTR1;3, AT5G02730, MRH1, AT1G62550, AT5G58820, TPR1, HB-7, BON2, AT2G42450, AT1G67510,
AT1G66860, APR2, RLK1, BAM3, BLOS2, RUL1, AT3G04997, ZR3, AT4G03975, AT5G29050, AT5G23510, TOPII, AT3G52440, AT2G29150, AT4G30840, AT2G29780, PUB18, AT1G35690, AT2G39270, UPS4, AT2G25870, AAE17, CYP94D1, LOG2, AT1G31550,
AT4G01130, AT5G39010, RLP21, AT1G26730, AT4G32272, AT1G02830, scpl33, AT1G01310, AT5G24640, AT5G45120, UBQ8, AT5G07900, NRPE7, SAMDC, TRM22, AT1G54070, AT5G50860, TBL10, AT1G76360, AT1G76190, AT2G33000, DUF7, MEE49, TRFL2, ST4A,
CID9, AT2G45220, AT3G01880, AT1G51035, AT5G03000, AT1G30730, AT2G27540, NTRA, ATDUF1, RHS16, AT5G10130, FTSZ1-1, MO1, AT2G43630, AT4G18000, PHB6, AT4G31410, AT5G18030, GAUT6, B120, CYCA2;3, AT3G58877, ARO2, NAC058, AT3G59070,
AT2G33160, AT1G67660, TPS21, AT1G14580, AT1G74410, ROPGAP3, AT2G10300, AT4G19730, BASL, BMY2, AT2G35615, AT3G53980, AT2G34060, AT3G44326, AT5G55290, AT2G18770, MCM5, AT5G41774, CHR5, AT4G26240, AMT1;4, AT3G13061, AT4G25930, AT3G49950, AT2G40640,
A/N-InvD, AT2G21172, TIC, AT5G35601, AT2G21720, ABCB2, Hsp70-2, AT4G18630, AT1G22885, CCR2, AT1G56140, AT5G54540, AT5G41120, AT2G06140, AT1G16022, AT1G72620, AT1G53780, AT2G39650, AT3G28705, AT5G14080, AT1G27270, CLPB4, ATGSTF13, AT1G16660, PRXCA,
AT4G40040, YUC10, AT1G73066, AT5G01320, RFC3, AT5G32605, AT3G51890, AT4G09920, AT1G32710, AT2G06908, AT1G09170, ECA2, AT1G54300, AT5G46200, BEN1, BBX16, AT2G21510, PHO1, AT1G48540, AT5G36990, AT3G46700, AT5G12100, CLC-C, AT1G19930, GolS10,
AT4G11700, AT4G03930, ACT12, BGLU46, 3xHMG-box1, AT5G16453, ACX3, AT5G43770, CPK34, AT3G15440, AT4G05260, AT4G18180, AT3G19230, AT2G43270, AT2G47200, AT2G33780, ROPGEF10, AT4G33490, AT2G07700, CLH2, PTAC12, AT5G07330, AT4G22470, ATS9, LCR68,
VLN2, AT5G44550, AT4G36390, AT5G44417, AT3G12775, AT2G36980, AT2G09800, VSR2, AT2G23110, AT1G13380, CIA2, AT5G23665, AT2G19870, EMB175, PAD4, MLP28, AT5G20940, AT1G14640, UBQ12, AT1G18270, HB21, bHLH071, AT1G52790, AT5G54585, AT1G31910,
AT1G66190, AT1G49800, RAN1, BCAT-2, ATL8, G2484-1, AT5G28690, AT1G60130, AT1G15590, AT1G64920, AT4G29700, AT1G53010, AT1G64680, CYP702A6, AT1G63950, AT5G05140, AT3G62310, ABCB28, AT5G47180, AT2G30220, AT1G34050, AT4G29440, AT5G23360, AT2G17860, DUF9,
CAB2, CYP71B25, AT5G27470, AT3G56080, AT4G11690, AT1G15330, AT4G18970, AT1G05240, AT3G21755, AT3G22040, AT5G35777, AT1G27620, AT3G44262, AT1G33670, AT3G44755, AT2G21420, AT5G44400, AT1G15530, AT2G27270, AT1G34360, AT4G07720, AT3G29040, AT5G62860, GER1, AT4G17800,
AT3G47200, AT5G66150, AT3G49490, AT1G23610, AT4G02090, CSLA10, XTH24, AT1G63750, AT3G44705, PSAD-2, AT1G48070, AT1G60340, FPA, AT4G17940, c-NAD-MDH3, CPK16, AT1G13605, AT1G23510, AT1G37036, AT1G63410, AT5G07135, AT3G42780, AT4G01290, AT1G36925, AT5G14580,
GAD4, AT1G37037, PUM13, AT3G51325, AT1G15405, AT5G35926, AT1G33260, AT5G37590, AT4G17690, AT1G63880, AT5G06440, AT1G70250, ABCA7, AT1G60590, AT4G30240, AT5G46490, AT4G21020, AT3G12981, PERK10, AT1G67390, AT5G14990, AT4G11900, GATA27, ATCSLA15, AT2G22610,
AT1G42700, AT5G04680, AT1G61650, AT2G07020, TPPI, AT3G12410, AT4G20160, AT3G51360, PAO1, AT1G72175, HIPL2, BGLU24, AT1G35420, AT1G61900, GC4, DD18, AT5G09450, AT5G61370, QWRF3, AT3G44810, AT3G32897, AT2G22802, MYB36, AT5G05070, AT1G19835,
AT5G55330, AT2G23690, AT5G22860, AHG11, AT1G59660, AT3G62270, AT5G27830, AT3G21338, DPB2, AT1G76610, AT3G28610, AT2G42970, MIR822, BGAL2, MIR416, AT3G17270, AT4G33840, AT1G52370, AT1G29020, TOM22-I, AT1G13970, PAE1, AT3G20280, ATG13, AT3G59260,
AT4G19160, POP1, NAC2, FP3, AT5G48430, CHX10, AT3G27865, CYP82G1, SBT4.13, AT4G27480, AT5G37145, AT1G15060, AT5G08050, DWF1, AT1G44780, AT5G52490, ZCF37, SNOR108, AT2G22241, AT2G21100, AT3G60690, AT3G53950, UBA 2, SOT16, AT3G42083,
AT4G35670, PLP5, VCS, CER3, NIC2, AT1G11700, TPPC, AT2G42960, AT3G30630, AT5G09570, AT2G13116, FEZ, AT3G49051, PUM7, EDA34, AT4G39320, AT1G55550, AT5G45990, AT1G24570, GEK1, AT3G11773, AT1G29360, EIF2 ALPHA, AT5G38344, AOP2,
AT3G10350, RLP9, AT4G32050, AT2G33855, TBL22, AT1G23580, AT3G27400, AT2G45530, LTI78, AT5G04090, AT5G66940, AT4G27050, AT3G31915, AT2G44995, AT1G80540, AT5G59000, CIPK19, AT4G11580, AT4G31530, DIS2, ZIP7, AT1G64870, AT2G10220, AT3G07565, AT5G40690,
AT3G60270, AT2G02290, AT4G02110, AT5G24970, AT5G38100, AT4G18810, AT1G31050, DCP5, BRCA1, XIP1, CLPR4, AT2G23834, LRP1, AT4G20860, AT1G26380, AT5G01030, FAB1B, AT2G42640, AT2G21180, AT2G43871, AT2G29790, AT3G05060, AT3G63233, AT2G30380, GASA6
